# Smchd1 (SMC hinge domain containing 1)

Organism: Mus musculus
Source: ChIP-Atlas target genes
Method: ChIP-seq peaks within 1 kb of the transcription start site, averaged over public experiments; at most 1,000 genes are listed

Genes ranked by mean peak score (166):
Slc39a10, Ddx17, Sspn, Asmt, Hnrnpa2b1, Cbx3, Dagla, Bod1, Aldh18a1, Cacng2, Gpr137, Bad, Glra1, Oasl1, Epc2, Gm3667, Iqsec3, Tas2r134, Spata31e2, Gm51598, Nudt3, Dusp28, Inpp5f, Septin7, Slc25a25,
Gabarap, Nap1l5, Tbx3, Eif4g2, Carm1, Snai2, Mtus2, Bod1l, Sfi1, Ddx42, Ccdc47, Cpne4, Mpzl3, Zpbp, Cenpu, Dlgap1, Dux, Cntnap5b, Pcsk2, Plagl1, Tmtc4, Csmd3, Zfp560, Npas4, Lrif1,
Polr2a, Lrfn2, Tusc1, Mrpl44, Tmem229a, Sdk1, Ott, Gm15085, Pip5k1c, Wasf2, Tacr1, Stx16, Ptprr, Stpg2, H4f16, Clip1, Lrfn5, Pcdhac1, Lsm14a, Ralyl, Mafb, Agbl5, Zfp433, Gm32687, Nsfl1c,
Gm15127, Gm15097, Rad54l2, Fam241b, Ghr, Grm8, Il3ra, Stx18, Pcdha8, Gas2, Fancf, Fam167a, Ppp4r4, Trabd2b, Hoxa10, Erdr1x, Srrm4, Spock1, Xkr4, Alk, Vstm2l, Zfp119a, Steap1, Zfp180, Nudt16,
Gabrb3, Med4, Prmt5, Sdhaf3, Gprin1, Hcn1, Rfx1, Dcaf10, Mtg1, Hoxb5, Rdm1, Eapp, Kmt2a, Cacng3, Wbp4, H1f4, Gm3636, Elf1, Celf4, Cfap299, Zfp33b, Gm2237, Urgcp, Kcnh1, Vat1l,
Smarcd2, Mkrn3, Khdrbs2, Hdac2, Mtf2, Gm3752, Pi4k2b, Hoxa5, Dnah9, Zfp959, Zfp866, Pgbd5, Cand1, Taf4, Sgce, Peg10, Chchd2, Pclo, Zfp934, Spop, Mynn, Slc24a3, Knl1, Igfbp7, Eif4a3l1,
Gadd45g, Poldip3, Nefm, Dffb, Cep104, Alyref2, Zfp13, Tmem267, Gm13290, Gm13289, Gm13288, Gm13285, Bicdl1, H1f2, Srsf7, Pcif1
